negative regulation of synaptic vesicle clustering
Homo sapiens, Gene Ontology annotations

Any process that stops, prevents or reduces the frequency, rate or extent of synaptic vesicle clustering.

Identifier: GO:2000808
Parent terms: is a negative regulation of transport; is a regulation of synaptic vesicle clustering
Regulates: negatively regulates synaptic vesicle clustering
Aspect: biological process
Evidence codes: ISS sequence or structural similarity

Genes annotated directly (1):
- PTEN (phosphatase and tensin homolog): involved in, ISS (occurs in cerebellar cortex; occurs in cerebellum; occurs in corpus callosum) PMID:18082964
